Gene list: PMC4589285 F11
Species: Homo sapiens
Database: Enrichr library PFOCR Pathways 2023
Study: PMC4589285
Set type: genes read from a pathway figure of a published paper
Resource: https://pfocr.wikipathways.org/

Genes (14):
- BMPR2 (bone morphogenetic protein receptor type 2)
- NRAS (NRAS proto-oncogene, GTPase)
- MAP4K4 (mitogen-activated protein kinase kinase kinase kinase 4)
- JUN (Jun proto-oncogene, AP-1 transcription factor subunit)
- PIK3R1 (phosphoinositide-3-kinase regulatory subunit 1)
- JAK2 (Janus kinase 2)
- FADD (Fas associated via death domain)
- TP53 (tumor protein p53)
- TLR4 (toll like receptor 4)
- KRAS (KRas proto-oncogene, GTPase)
- TGFBR1 (transforming growth factor beta receptor 1)
- MMP13 (matrix metallopeptidase 13)
- EGFR (epidermal growth factor receptor)
- HRAS (HRas proto-oncogene, GTPase)
